microRNA set: OCA2
Species: Homo sapiens
Database: miEAA, miRTarBase mature

microRNAs (12):
hsa-miR-124-3p, hsa-miR-1249-5p, hsa-miR-1299, hsa-miR-181a-5p, hsa-miR-4782-5p, hsa-miR-516b-5p, hsa-miR-526b-5p, hsa-miR-5706, hsa-miR-6515-5p, hsa-miR-6783-5p, hsa-miR-6797-5p, hsa-miR-6869-5p
